Organism: Homo sapiens
Source: miEAA, miRTarBase mature

microRNAs (34):
- hsa-let-7b-5p
- hsa-miR-124-3p
- hsa-miR-149-5p
- hsa-miR-192-5p
- hsa-miR-208a-5p
- hsa-miR-208b-5p
- hsa-miR-215-5p
- hsa-miR-218-5p
- hsa-miR-3140-3p
- hsa-miR-3187-3p
- hsa-miR-361-3p
- hsa-miR-3926
- hsa-miR-4287
- hsa-miR-4435
- hsa-miR-4652-3p
- hsa-miR-4685-3p
- hsa-miR-4691-5p
- hsa-miR-4701-5p
- hsa-miR-4743-3p
- hsa-miR-4753-5p
- hsa-miR-4764-3p
- hsa-miR-4797-3p
- hsa-miR-5088-3p
- hsa-miR-5193
- hsa-miR-545-5p
- hsa-miR-548s
- hsa-miR-588
- hsa-miR-589-3p
- hsa-miR-660-3p
- hsa-miR-6749-3p
- hsa-miR-6792-3p
- hsa-miR-6888-3p
- hsa-miR-92a-3p
- hsa-miR-98-5p

microRNA set: LRIG1
